Organism: Drosophila melanogaster
Source: Alliance of Genome Resources disease annotations
Evidence codes: IEA electronic annotation

Associated genes (1):
- cact (cactus): implicated via orthology, IEA based on NFKBIA (Hsa)

Disease: toxoplasmosis
A coccidiosis that has material basis in protozoan Toxoplasma gondii. The parasite effects most genera of warm-blooded animals, including humans, but the primary host is the felid (cat) family. Animals are infected by eating infected meat, by ingestion of feces of a cat that has itself recently been infected, or transmission_by mother to fetus. The symptoms include bilateral, nontender cervical or axillary lymphadenopathy, fever, malaise, myalgia, hepatosplenomegaly, anemia and leukopenia.
Identifier: DOID:9965
Synonyms: disseminated toxoplasmosis; Toxoplasma gondii infection; Toxoplasma gondii infections; toxoplasmoses
Parent terms: is a coccidiosis
